Organism: Gallus gallus
Source: Gene Ontology annotations
Aspect: biological process
Evidence codes: IEA electronic annotation

Genes annotated directly (3):
- UCK1 (uridine-cytidine kinase 1): involved in, IEA
- UCK2 (uridine-cytidine kinase 2): involved in, IEA
- UCKL1 (uridine-cytidine kinase 1 like 1): involved in, IEA

GO term: CMP biosynthetic process
The chemical reactions and pathways resulting in the formation of CMP, cytidine monophosphate.
Identifier: GO:0009224
Synonyms: CMP anabolism; CMP biosynthesis; CMP formation; CMP synthesis
Parent terms: is a pyrimidine ribonucleoside monophosphate biosynthetic process; is a pyrimidine ribonucleotide biosynthetic process; is a CMP metabolic process
